determination of left/right symmetry
Homo sapiens, Harmonizome dataset GO Biological Process Annotations 2015

The establishment of an organism's body plan or part of an organism with respect to the left and right halves. The pattern can either be symmetric, such that the halves are mirror images, or asymmetric where the pattern deviates from this symmetry. (Gene Ontology, GO_0007368)

Link: http://amigo.geneontology.org/amigo/term/GO:0007368
Set type: biological process

Genes (48):
ACVR1, ACVR2A, ACVR2B, ALG5, ARL6, AXIN1, BBS7, CCDC39, CCDC40, CFC1, CITED2, DAAM2, DAND5, DISP1, DLL1, DNAAF1, DNAAF19, DNAAF4, DPCD, DYNC2H1, DYNC2LI1, FGF10, FOXF1, GALNT11, IFT88,
KIF3B, LEFTY1, MEGF8, MKKS, NKX3-2, NME7, NOTCH1, NOTCH2, NOTO, NPHP3, PCSK6, PITX2, PKD2, RIPPLY2, RPGRIP1L, RTTN, SHH, SMO, STIL, TBX1, TBXT, TGIF1, ZIC3
